Organism: Homo sapiens
Source: Gene Ontology annotations
Aspect: molecular function
Evidence codes: EXP inferred from experiment; IDA direct assay; IEA electronic annotation; IMP mutant phenotype; TAS traceable author statement

Genes annotated directly (3):
- ST3GAL3: enables, TAS PMID:8333853; IEA
- ST3GAL6: enables, IDA PMID:10206952; IEA
- ST3GAL4: enables, IMP PMID:25498912; EXP PMID:37632720; EXP PMID:8288606; IDA PMID:8611500; 1 more

GO term: N-acetyllactosaminide alpha-2,3-sialyltransferase activity
Catalysis of the reaction: a beta-D-galactosyl-(1->4)-N-acetyl-beta-D-glucosaminyl derivative + CMP-N-acetyl-beta-neuraminate = an N-acetyl-alpha-neuraminyl-(2->3)-beta-D-galactosyl-(1->4)-N-acetyl-beta-D-glucosaminyl derivative + CMP + H+.
Identifier: GO:0008118
Synonyms: N-acetyllactosaminide alpha-2,3-sialyltransferase
Parent terms: is a sialyltransferase activity
